Cell type: Fbl_26, allen brain
Species: Homo sapiens
Database: Human Reference Atlas ASCT+B tables
Located in: brain
Organ: allen brain
References: Siletti, Kimberly et al. 2022. "Transcriptomic diversity of cell types across the adult human brain." bioRxiv. https://doi.org/10.1101/2022.10.12.511898; https://doi.org/10.1101/2022.10.12.511898

Gene markers (2):
- COL15A1 (collagen type XV alpha 1 chain)
- SLC6A20 (solute carrier family 6 member 20)
